Organism: Mus musculus
Source: Mouse Genome Informatics, Mammalian Phenotype annotations of single-gene genotypes

Genes whose perturbation gives this phenotype (121):
- Acot12 (acyl-CoA thioesterase 12): Acot12<em1Holi>/Acot12<em1Holi> PMID:37150501
- Adamts18 (ADAM metallopeptidase with thrombospondin type 1 motif 18): Adamts18<tm1.1Wzha>/Adamts18<tm1.1Wzha> PMID:28145888
- Ahr (aryl-hydrocarbon receptor): Ahr<b-1>/Ahr<d> PMID:16704990; Ahr<d>/Ahr<d> PMID:16704990
- Akr1b8 (aldo-keto reductase family 1, member B8): Akr1b8<tm1Dgen>/Akr1b8<tm1Dgen> PMID:25538260
- Aldh2 (aldehyde dehydrogenase 2, mitochondrial): Aldh2<tm1.1Mak>/Aldh2<+> PMID:26150517; Aldh2<tm1.1Mak>/Aldh2<tm1.1Mak> PMID:26150517
- Anp32b (acidic nuclear phosphoprotein 32 family member B): Anp32b<tm1Mak>/Anp32b<tm1Mak> PMID:26558540
- Apc (APC, WNT signaling pathway regulator): Apc<tm1Tno>/Apc<tm1Tno> PMID:20084116; Apc<Min>/Apc<+> PMID:8415640
- Atg4c (autophagy related 4C, cysteine peptidase): Atg4c<tm1Otin>/Atg4c<tm1Otin> PMID:17442669
- B3gnt6 (UDP-GlcNAc:betaGal beta-1,3-N-acetylglucosaminyltransferase 6): B3gnt6<tm1Lx>/B3gnt6<tm1Lx> PMID:17517967
- Bap1 (Brca1 associated protein 1): Bap1<em1Test>/Bap1<+> PMID:24928783; Bap1<em2Test>/Bap1<+> PMID:26896281; Bap1<em3Test>/Bap1<+> PMID:26896281
- Bcl2l14 (BCL2 like 14): Bcl2l14<tm1.1Boui>/Bcl2l14<tm1.1Boui> PMID:31296963
- Bub1 (BUB1, mitotic checkpoint serine/threonine kinase): Bub1<tm1.1Jvd>/Bub1<+> PMID:17938250
- Bub1b (BUB1B, mitotic checkpoint serine/threonine kinase): Bub1b<tm1Jvd>/Bub1b<tm3.1Jvd> PMID:31738183
- Bub3 (BUB3 mitotic checkpoint protein): Bub3<tm1Jvd>/Bub3<+> PMID:12551952
- Cab39l (calcium binding protein 39-like): Cab39l<tm1d(EUCOMM)Wtsi>/Cab39l<tm1d(EUCOMM)Wtsi> PMID:38676926
- Cat (catalase): Cat<b>/Cat<b> PMID:642030
- Cav1 (caveolin 1, caveolae protein): Cav1<tm1Mls>/Cav1<tm1Mls> PMID:12759258
- Cd226 (CD226 antigen): Cd226<tm1Shib>/Cd226<tm1Shib> PMID:19029379
- Cdkn1a (cyclin dependent kinase inhibitor 1A): Cdkn1a<tm1Tyj>/Cdkn1a<tm1Tyj> PMID:12466968
- Cdkn1b (cyclin dependent kinase inhibitor 1B): Cdkn1b<tm1Mlf>/Cdkn1b<tm1Mlf> PMID:16391232; Cdkn1b<tm1Mlf>/Cdkn1b<+> PMID:16391232
- Cdkn2a (cyclin dependent kinase inhibitor 2A): Cdkn2a<tm1Cjs>/Cdkn2a<tm1Cjs> PMID:9393858; Cdkn2a<tm1Nesh>/Cdkn2a<tm1Nesh> PMID:14724566; Cdkn2a<tm2.1Brn>/Cdkn2a<tm2.1Brn> PMID:11544530; 3 more
- Ceacam1 (CEA cell adhesion molecule 1): Ceacam1<tm2Bcn>/Ceacam1<tm2Bcn> PMID:16619040
- Cebpa (CCAAT/enhancer binding protein alpha): Cebpa<tm1Timc>/Cebpa<tm1Timc> PMID:20516642
- Cep57 (centrosomal protein 57): Cep57<em1Jvd>/Cep57<+> PMID:30035751
- Chek2 (checkpoint kinase 2): Chek2<tm1Mak>/Chek2<tm1Mak> PMID:12192050
- Chfr (checkpoint with forkhead and ring finger domains): Chfr<tm1Jc>/Chfr<tm1Jc> PMID:15793587; Chfr<tm1Jc>/Chfr<+> PMID:15793587
- Chordc1 (cysteine and histidine rich domain containing 1): Chordc1<tm1Mbra>/Chordc1<+> PMID:20230755
- Clspn (claspin): Clspn<tm1(KOMP)Vlcg>/Clspn<+> PMID:36240068
- Cuedc2 (CUE domain containing 2): Cuedc2<tm1Qxia>/Cuedc2<tm1Qxia> PMID:24882011
- Cul9 (cullin 9): Cul9<tm1.2Yxi>/Cul9<+> PMID:21487039; Cul9<tm1.2Yxi>/Cul9<tm1.2Yxi> PMID:21487039
- Cygb (cytoglobin): Cygb<tm1Nka>/Cygb<tm1Nka> PMID:21684245; Cygb<tm1Nka>/Cygb<+> PMID:21684245
- Cyld (CYLD lysine 63 deubiquitinase): Cyld<tm1Lex>/Cyld<tm1Lex> PMID:17053834
- Dnai7 (dynein axonemal intermediate chain 7): Dnai7<Gt(VICTR21)709Lex>/Dnai7<Gt(VICTR21)709Lex> PMID:16862160; Dnai7<Gt(VICTR21)709Lex>/Dnai7<+> PMID:16862160
- Drc2 (dynein regulatory complex subunit 2): Ccdc65<em11Gpt>/Ccdc65<+> PMID:35844805
- Dusp5 (dual specificity phosphatase 5): Dusp5<tm1.1Skey>/Dusp5<tm1.1Skey> PMID:25489104; Dusp5<tm1.1Skey>/Dusp5<+> PMID:25489104
- Egr1 (early growth response 1): Egr1<tm1Jmi>/Egr1<tm1Jmi> PMID:17420284
- Epha2 (Eph receptor A2): Epha2<Gt(KST085)Byg>/Epha2<Gt(KST085)Byg> PMID:16849550; Epha2<Gt(KST085)Byg>/Epha2<+> PMID:16849550
- Ercc2 (excision repair cross-complementing rodent repair deficiency, complementation group 2): Ercc2<tm1Jhjh>/Ercc2<tm2(ERCC2)Jhjh> PMID:9651581
- Errfi1 (ERBB receptor feedback inhibitor 1): Errfi1<tm1Kln>/Errfi1<tm1Kln> PMID:16648858
- Fam3d (FAM3 metabolism regulating signaling molecule D): Fam3d<em1Wko>/Fam3d<em1Wko> PMID:33219235
- Fhip2b (FHF complex subunit HOOK interacting protein 2B): Fhip2b<em1Wwan>/Fhip2b<em1Wwan> PMID:31862898
- Fhit (fragile histidine triad gene): Fhit<tm1Hbn>/Fhit<tm1Hbn> PMID:11517343; Fhit<tm1Hbn>/Fhit<+> PMID:10758156
- Flcn (folliculin): Flcn<Gt(RRX115)Byg>/Flcn<+> PMID:19234517
- Folr1 (folate receptor alpha): Folr1<tm1Fnn>/Folr1<+> PMID:15705887
- Foxm1 (forkhead box M1): Foxm1<tm1Rhc>/Foxm1<tm1Rhc> PMID:15082532
- Fpr2 (formyl peptide receptor 2): Fpr2<tm1.2Jimw>/Fpr2<tm1.2Jimw> PMID:23454745
- Gast (gastrin): Gast<tm1Psi>/Gast<tm1Psi> PMID:12145805
- Gpa33 (glycoprotein A33 transmembrane): Gpa33<tm1Jkhh>/Gpa33<tm1Jkhh> PMID:26035389
- Gt(ROSA)26Sor (gene trap ROSA 26, Philippe Soriano): Gt(ROSA)26Sor<tm1.1(Loxl2)Acan>/Gt(ROSA)26Sor<tm1.1(Loxl2)Acan> PMID:25759215
- Habp4 (hyaluronic acid binding protein 4): Habp4<em1Jkob>/Habp4<em1Jkob> PMID:33245729
- Hint1 (histidine triad nucleotide binding protein 1): Hint1<tm1Ibw>/Hint1<tm1Ibw> PMID:12810953
- Hpcal1 (hippocalcin-like 1): Hpcal1<em1Ylzg>/Hpcal1<em1Ylzg> PMID:36438486
- Ifnar1 (interferon (alpha and beta) receptor 1): Ifnar1<tm1Pjh>/Ifnar1<tm1Pjh> PMID:17548588
- Ifnar2 (interferon (alpha and beta) receptor 2): Ifnar2<tm1Pjh>/Ifnar2<tm1Pjh> PMID:17548588
- Il12a (interleukin 12a): Il12a<tm1Jm>/Il12a<tm1Jm> PMID:16688182
- Il22 (interleukin 22): Il22<tm1Flv>/Il22<tm1Flv> PMID:23075849
- Il22ra2 (interleukin 22 receptor, alpha 2): Il22ra2<tm2Vlcg>/Il22ra2<tm2Vlcg> PMID:23075849
- Ip6k2 (inositol hexaphosphate kinase 2): Ip6k2<tm1Dlin>/Ip6k2<tm1Dlin> PMID:19430495
- Irf1 (interferon regulatory factor 1): Irf1<tm1Mak>/Irf1<tm1Mak> PMID:15240709
- Klf10 (Kruppel-like transcription factor 10): Klf10<tm1Wkle>/Klf10<tm1Wkle> PMID:22349513
- Klf14 (Kruppel-like transcription factor 14): Klf14<em1Cgw>/Klf14<em1Cgw> PMID:26439168
- Lox (lysyl oxidase): Lox<tm1.1Khki>/Lox<tm1.1Khki> PMID:29579155
- Lpar6 (lysophosphatidic acid receptor 6): Lpar6<tm1.1Bcz>/Lpar6<tm1.1Bcz> PMID:38676926
- Ltf (lactotransferrin): Ltf<tm1.2Smoc>/Ltf<tm1.2Smoc> PMID:25057912
- Map3k6 (mitogen-activated protein kinase kinase kinase 6): Map3k6<tm1Hijo>/Map3k6<tm1Hijo> PMID:19214184; Map3k6<tm1Hijo>/Map3k6<+> PMID:19214184
- Map3k8 (mitogen-activated protein kinase kinase kinase 8): Map3k8<tm1.2Gkl>/Map3k8<tm1.2Gkl> PMID:23064365
- Mapk8 (mitogen-activated protein kinase 8): Mapk8<tm1Flv>/Mapk8<tm1Flv> PMID:11888903
- Mif (macrophage migration inhibitory factor (glycosylation-inhibiting factor)): Mif<tm1Gfr>/Mif<tm1Gfr> PMID:19188446; Mif<tm2Gfr>/Mif<tm2Gfr> PMID:19188446
- Mir139 (microRNA 139): Mir139<em1Jwli>/Mir139<em1Jwli> PMID:26859226
- Mir203 (microRNA 203): Mir203<tm1.2Yir>/Mir203<tm1.2Yir> PMID:26203562
- Mir34a (microRNA 34a): Mir34a<tm1Hher>/Mir34a<tm1Hher> PMID:24642471
- Msh2 (mutS homolog 2): Msh2<tm1Htr>/Msh2<tm1Htr> PMID:9443401
- Mxi1 (MAX interactor 1, dimerization protein): Mxi1<tm1Rdp>/Mxi1<tm1Rdp> PMID:9624006
- Naipc: Naipc<tm1.1Kmma>/Naipc<tm1.1Kmma> PMID:25732303
- Ncoa3 (nuclear receptor coactivator 3): Ncoa3<tm1.1Bwo>/Ncoa3<tm1.1Bwo> PMID:20534466
- Nfe2l2 (nuclear factor, erythroid derived 2, like 2): Nfe2l2<tm1Mym>/Nfe2l2<tm1Mym> PMID:11248092
- Nit1 (nitrilase 1): Nit1<tm1.1Hbn>/Nit1<tm1.1Hbn> PMID:16864578; Nit1<tm1Hbn>/Nit1<tm1.1Hbn> PMID:16864578
- Nlrp12 (NLR family, pyrin domain containing 12): Nlrp12<tm1Tdk>/Nlrp12<tm1Tdk> PMID:22094258
- Nlrp6 (NLR family, pyrin domain containing 6): Nlrp6<tm1Macha>/Nlrp6<tm1Macha> PMID:21593405
- Otub2 (OTU domain, ubiquitin aldehyde binding 2): Otub2<tm1.1Gpt>/Otub2<tm1.1Gpt> PMID:36288705; Otub2<tm1.1Gpt>/Otub2<+> PMID:36288705
- Paqr3 (progestin and adipoQ receptor family member III): Paqr3<tm1Ychn>/Paqr3<tm1Ychn> PMID:18550569; Paqr3<tm1Ychn>/Paqr3<+> PMID:18550569
- Plcl1 (phospholipase C-like 1): Plcl1<tm1.1Matk>/Plcl1<tm1.1Matk> PMID:24591640; Plcl1<tm2.1Matk>/Plcl1<tm2.1Matk> PMID:24591640
- Pms2 (PMS1 homolog2, mismatch repair system component): Pms2<tm1Lisk>/Pms2<+> PMID:10753224
- Ppard (peroxisome proliferator activator receptor delta): Ppard<tm1Jps>/Ppard<tm1Jps> PMID:15033975
- Pparg (peroxisome proliferator activated receptor gamma): Pparg<tm1Tka>/Pparg<+> PMID:15930296
- Ppargc1a (peroxisome proliferative activated receptor, gamma, coactivator 1 alpha): Ppargc1a<tm1.1Amos>/Ppargc1a<tm1.1Amos> PMID:21467224
- Ppp2r1a (protein phosphatase 2, regulatory subunit A, alpha): Ppp2r1a<tm2.1Wltr>/Ppp2r1a<+> PMID:21791616; Ppp2r1a<tm1.2Wltr>/Ppp2r1a<+> PMID:21791616; Ppp2r1a<tm1.2Wltr>/Ppp2r1a<tm2.1Wltr> PMID:21791616
- Ppp2r5a (protein phosphatase 2, regulatory subunit B', alpha): Ppp2r5a<Gt(IST13127C10)Tigm>/Ppp2r5a<Gt(IST13127C10)Tigm> PMID:29190822
- Prkch (protein kinase C, eta): Prkch<tm1Cda>/Prkch<tm1Cda> PMID:12750259
- Ptprt (protein tyrosine phosphatase receptor type T): Ptprt<tm1Sata>/Ptprt<tm1Sata> PMID:20133777
- Rae1 (ribonucleic acid export 1): Rae1<tm1Jvd>/Rae1<+> PMID:12551952
- Ralgapa2 (Ral GTPase activating protein, alpha subunit 2 (catalytic)): Ralgapa2<tm1Hhor>/Ralgapa2<tm1Hhor> PMID:22450745
- Ranbp2 (RAN binding protein 2): Ranbp2<tm1Jvd>/Ranbp2<tm1.1Jvd> PMID:18394993; Ranbp2<tm1Jvd>/Ranbp2<tm1Jvd> PMID:18394993
- Rassf1 (Ras association (RalGDS/AF-6) domain family member 1): Rassf1<tm1Gpp>/Rassf1<tm1Gpp> PMID:15665283; Rassf1<tm1Gpp>/Rassf1<+> PMID:15665283
- Retnlb (resistin like beta): Retnlb<tm1Lex>/Retnlb<tm1Lex> PMID:27397737
- Rhob (ras homolog family member B): Rhob<tm1Gcp>/Rhob<tm1Gcp> PMID:11564874
- Rnf20 (ring finger protein 20): Rnf20<Gt(RRJ249)Byg>/Rnf20<+> PMID:26854224
- Sf1 (splicing factor 1): Sf1<Gt(pU17)1Teya>/Sf1<+> PMID:17900258
- Ski (ski proto-oncogene): Ski<tm1Cco>/Ski<+> PMID:11781823
- Skil (SKI-like proto-oncogene): Skil<tm1Sis>/Skil<+> PMID:10811619
- Slc7a11 (solute carrier family 7 (cationic amino acid transporter, y+ system), member 11): Slc7a11<m1Mtka>/Slc7a11<m1Mtka> PMID:20308543
- Stk11 (serine/threonine kinase 11): Stk11<tm1.2Rdp>/Stk11<+> PMID:18172296
- Stk38 (serine/threonine kinase 38): Stk38<tm1Hem>/Stk38<tm1Hem> PMID:20551432; Stk38<tm1Hem>/Stk38<+> PMID:20551432
- Tgfbi (transforming growth factor, beta induced): Tgfbi<tm1Zhao>/Tgfbi<tm1Zhao> PMID:19117985
- Tgfbr2 (transforming growth factor, beta receptor II): Tgfbr2<tm1Sjkm>/Tgfbr2<+> PMID:11559531
- Thbs2 (thrombospondin 2): Thbs2<tm1Bst>/Thbs2<tm1Bst> PMID:11387198
- Tnfsf10 (tumor necrosis factor (ligand) superfamily, member 10): Tnfsf10<tm1Mjs>/Tnfsf10<tm1Mjs> PMID:11801676
- Trex2 (three prime repair exonuclease 2): Trex2<tm1.2Coso>/Trex2<tm1.2Coso> PMID:19654293; Trex2<tm1.2Coso>/Y PMID:19654293
- Trp53 (transformation related protein 53): Trp53<tm1Tyj>/Trp53<+> PMID:21151170; Trp53<tm1.1Hwan>/Trp53<tm1.1Hwan> PMID:30042151; Trp53<tm1.1Hwan>/Trp53<+> PMID:30042151
- Trp53inp1 (transformation related protein 53 inducible nuclear protein 1): Trp53inp1<tm1Acar>/Trp53inp1<tm1Acar> PMID:17242209
- Trp73 (transformation related protein 73): Trp73<tm1Mak>/Trp73<tm1Mak> PMID:18805989
- Trpv1 (transient receptor potential cation channel, subfamily V, member 1): Trpv1<tm1Jul>/Trpv1<tm1Jul> PMID:19155296
- Tsc1 (TSC complex subunit 1): Tsc1<tm1Hin>/Tsc1<+> PMID:11438694
- Ttll3 (tubulin tyrosine ligase-like family, member 3): Ttll3<tm1a(EUCOMM)Wtsi>/Ttll3<tm1a(EUCOMM)Wtsi> PMID:25180231
- Uaca (uveal autoantigen with coiled-coil domains and ankyrin repeats): Uaca<tm1Kiy>/Uaca<tm1Kiy> PMID:19637241
- Uimc1 (ubiquitin interaction motif containing 1): Uimc1<tm1.2Amj>/Uimc1<tm1.2Amj> PMID:22896338
- Usp24 (ubiquitin specific peptidase 24): Usp24<Gt(XB614)Byg>/Usp24<+> PMID:33355202
- Vhl (von Hippel-Lindau tumor suppressor): Vhl<tm1.1Wkr>/Vhl<+> PMID:19252526; Vhl<tm1Wml>/Vhl<+> PMID:14604887
- Wwox (WW domain-containing oxidoreductase): Wwox<tm1Ria>/Wwox<+> PMID:17360458
- Xpa (xeroderma pigmentosum, complementation group A): Xpa<tm1Tnka>/Xpa<tm1Tnka> PMID:7675085
- Yap1 (yes-associated protein 1): Yap1<tm2.1Dupa>/Yap1<tm2.1Dupa> PMID:26109051

Phenotype: increased incidence of tumors by chemical induction
higher than normal frequency of tumor incidence induced by one or more chemical carcinogens or mutagens
Identifier: MP:0004499
Synonyms: increased incidence of chemically-induced tumors; increased incidence of chemically-induced tumours; increased incidence of tumours by chemical induction
Parent terms: is a increased incidence of induced tumors; is a increased physiological sensitivity to xenobiotic
